Organism: Homo sapiens
Source: ChEA3, GTEx co-expression library
Content: the 300 genes whose expression follows the factor's most closely across GTEx samples

Co-expressed genes (300):
ZNF486 TMEM243 PIK3CD-AS2 ZNF737 ZNF93 ZNF66 ZC3HAV1L IFT25 GLCCI1 ZNF257 AP1S3 NEK8 RFC5 NPM1 SNX5 TMPO LINC01806 SLC12A8 PI4K2B HNRNPD RBMX ATAD5 EED ZNF625 RAD18
FBXO5 FUBP1 FAM111A-DT DCAF17 PBX4 SLX4IP HMGN2 ZNF724 BORA DEK NUP160 ZCCHC7 EIF2S3 MSANTD2 SRSF1 TIAL1 E2F5 NONO NCAPD2 HOOK3 FAM111A LIG1 MITD1 NKX2-1 LY75
POLD1 BMF RUMY4 LSM8 RBM19 TMEM267 ANKRD49 ALG10 RAD54B TMEM147-AS1 ZNF718 ALG10B SEC24B-AS1 RGL3 MROH1 TTC17 DUT DDX31 ZNF878 RUMY2 EPOR FAM111B MKI67 NKX2-1-AS1 FANCB
ZNF695 MCM2 HMGN1 MIS18BP1 RBM39 CD40 LINC01572 OSBPL3 RPL32P3 TSHR TAF1A SGO1 GGA2 KLHL14 PROX2 ERCC6L BUB3 PAX8 HDAC1 PIF1 BRCA1 ZNF207 RMST HELLS ESCO2
TG CENPK RFC3 IYD THOC2 FSCN2 RPL5 TRIM5 PRTG HCG25 TLE6 GINS4 CD70 BTLA HNRNPA1 IRF4 IKZF2 SRSF10 TIFA TYMS RPL27A CRYGN MCM3 ZBTB1 WDR76
IL15 SLC26A7 NUP205 PFAS CCNA2 RRM2 EXO1 CENPA PTMA WDR11 PCLAF ITSN2 WDHD1 RPS2 RAD51AP1 RPLP0 PTBP1 TTF2 XRCC5 XRCC2 BFSP2 RPSA PRRC2C ZNF224 LNCNEF
TNFRSF13B TGIF2 KIF14 MRE11 E2F7 OFD1 C4orf46 RACK1 CENPI AK2 PMS2P3 RPL26 TRA2B CLECL1 CAD SPC25 NUSAP1 CLK2 ZNF808 XXYLT1-AS2 MIR3907 ZYG11A SYNCRIP PRR11 PRKX
POU2AF1 PKHD1L1 NEIL3 CHEK1 BRCA2 TASOR CD80 ZNF318 ZNF182 GOLGA8A PDS5A POLE2 PCNA CEP152 RPL4 EDEM1 RPL7A DEPDC1B PABPC1L CPAP NKAPP1 AURKB EEF1A1 FAM86C2P SLAMF1
NEMP1 RPL17 SLC75A1 ZFP62 SINHCAF ZNF813 KHDRBS1 MOB1A LINC00908 MCM5 SFTA3 ACIN1 ITGA4 INTS14 MASTL NPAT CENPM CDK1 FOXE1 MND1 LINC01694 ZNF701 ZNF804B PAX5 CEP128
MAD2L1 TONSL SNX1 TTC41P BCL2 CLEC17A ZNF114 VESTAR ZNF529-AS1 IFIH1 RPS3 RPL22L1 ZNF816 OAS2 NCAPG RBM12B MIR155HG POLQ ZNF26 ATF6B KIFC1 LPXN HNRNPH1 LINC02021 ZNF215
HEMK1 TENT2 SALL4 P2RY10 PIGO C5orf34 HNRNPA3 DLGAP4-AS1 ZNF665 ITFG2 STAT1 SLAMF7 RPL23 SASS6 RFTN1 MCOLN2 CENPE APOBEC3F RPS15A KIF20B RPS27A TCF19 SKA1 SPG11 RPS3A
RPL11 RUMY1 GOLGA8M CD48 RPL6 SLC43A3 CLEC2D SLC5A8 HAUS1 ZSCAN12 WDR27 MLLT3 MIR181A2HG LINC00106 POLH INPP5J LINC01307 UBE2Z ZNF492 ZNF292 SUZ12 ANKRA2 CSTF3-DT TLR7 PLEKHG7

Transcription factor: ZNF90 (zinc finger protein 90)
